Gene set: Distal Convoluted Tubule Cell Type 1 (id:167)
Species: Homo sapiens
Database: Enrichr library HuBMAP ASCT plus B augmented w RNAseq Coexpression
Set type: marker genes of a cell type
Resource: https://hubmapconsortium.github.io/ccf-asct-reporter/

Genes (99):
- LILRA1 (leukocyte immunoglobulin like receptor A1)
- FFAR2 (free fatty acid receptor 2)
- SLC12A3 (solute carrier family 12 member 3)
- SLC4A1 (solute carrier family 4 member 1 (Diego blood group))
- LRRC25 (leucine rich repeat containing 25)
- LILRA4 (leukocyte immunoglobulin like receptor A4)
- MNDA (myeloid cell nuclear differentiation antigen)
- NFAM1 (NFAT activating protein with ITAM motif 1)
- KCNJ15 (potassium inwardly rectifying channel subfamily J member 15)
- SCIMP (SLP adaptor and CSK interacting membrane protein)
- BIN2 (bridging integrator 2)
- MYO1F (myosin IF)
- PRAM1 (PML-RARA regulated adaptor molecule 1)
- SCML4 (Scm polycomb group protein like 4)
- PNPLA1 (patatin like domain 1, omega-hydroxyceramide transacylase)
- ZNF101 (zinc finger protein 101)
- ADGRG3 (adhesion G protein-coupled receptor G3)
- C5AR2 (complement C5a receptor 2)
- SIGLEC10 (sialic acid binding Ig like lectin 10)
- ZBP1 (Z-DNA binding protein 1)
- TNFRSF13C (TNF receptor superfamily member 13C)
- LY9 (lymphocyte antigen 9)
- P2RY13 (purinergic receptor P2Y13)
- FCGR3B (Fc gamma receptor IIIb)
- NLRP12 (NLR family pyrin domain containing 12)
- HSH2D (hematopoietic SH2 domain containing)
- RPS6KA5 (ribosomal protein S6 kinase A5)
- RASGRP4 (RAS guanyl releasing protein 4)
- DPEP2 (dipeptidase 2)
- TLR7 (toll like receptor 7)
- ZNF831 (zinc finger protein 831)
- CD3G (CD3 gamma subunit of T-cell receptor complex)
- SLC24A4 (solute carrier family 24 member 4)
- C16orf54 (chromosome 16 open reading frame 54)
- ARL11 (ARF like GTPase 11)
- ABCC13 (ATP binding cassette subfamily C member 13 (pseudogene))
- SLA2 (Src like adaptor 2)
- TLR10 (toll like receptor 10)
- FCRL1 (Fc receptor like 1)
- CLEC17A (C-type lectin domain containing 17A)
- CR1 (complement C3b/C4b receptor 1 (Knops blood group))
- CIITA (class II major histocompatibility complex transactivator)
- CSF3R (colony stimulating factor 3 receptor)
- NCF1 (neutrophil cytosolic factor 1)
- FGD2 (FYVE, RhoGEF and PH domain containing 2)
- CLEC4E (C-type lectin domain family 4 member E)
- MEFV (MEFV innate immunity regulator, pyrin)
- FCRL2 (Fc receptor like 2)
- SLC25A45 (solute carrier family 25 member 45)
- C5AR1 (complement C5a receptor 1)
- IKZF3 (IKAROS family zinc finger 3)
- POU2AF1 (POU class 2 homeobox associating factor 1)
- CCR4 (C-C motif chemokine receptor 4)
- KLRD1 (killer cell lectin like receptor D1)
- CNR2 (cannabinoid receptor 2)
- BTNL8 (butyrophilin like 8)
- FPR1 (formyl peptide receptor 1)
- ZC3H12D (zinc finger CCCH-type containing 12D)
- CLEC7A (C-type lectin domain containing 7A)
- SLC26A8 (solute carrier family 26 member 8)
- ITGAX (integrin subunit alpha X)
- FCN1 (ficolin 1)
- TRPM6 (transient receptor potential cation channel subfamily M member 6)
- SPIB (Spi-B transcription factor)
- KLRK1 (killer cell lectin like receptor K1)
- IGSF6 (immunoglobulin superfamily member 6)
- DAPK2 (death associated protein kinase 2)
- LAT2 (linker for activation of T cells family member 2)
- PADI4 (peptidyl arginine deiminase 4)
- CLEC4C (C-type lectin domain family 4 member C)
- CEACAM8 (CEA cell adhesion molecule 8)
- APOBEC3A (apolipoprotein B mRNA editing enzyme catalytic subunit 3A)
- LILRA6 (leukocyte immunoglobulin like receptor A6)
- FCRL3 (Fc receptor like 3)
- CYP4F3 (cytochrome P450 family 4 subfamily F member 3)
- LILRA5 (leukocyte immunoglobulin like receptor A5)
- BEND2 (BEN domain containing 2)
- PTAFR (platelet activating factor receptor)
- ADGRE2 (adhesion G protein-coupled receptor E2)
- MS4A1 (membrane spanning 4-domains A1)
- ADGRE3 (adhesion G protein-coupled receptor E3)
- LILRB1 (leukocyte immunoglobulin like receptor B1)
- NCR1 (natural cytotoxicity triggering receptor 1)
- SLC11A1 (solute carrier family 11 member 1)
- HELB (DNA helicase B)
- CSF2RA (colony stimulating factor 2 receptor subunit alpha)
- CEACAM3 (CEA cell adhesion molecule 3)
- FCAR (Fc alpha receptor)
- SIGLEC14 (sialic acid binding Ig like lectin 14)
- FPR2 (formyl peptide receptor 2)
- CCDC88B (coiled-coil and HOOK domain protein 88B)
- SIGLEC8 (sialic acid binding Ig like lectin 8)
- CXCR2 (C-X-C motif chemokine receptor 2)
- IL12RB1 (interleukin 12 receptor subunit beta 1)
- LILRA2 (leukocyte immunoglobulin like receptor A2)
- CXCR1 (C-X-C motif chemokine receptor 1)
- PARP15 (poly(ADP-ribose) polymerase family member 15)
- CD22 (CD22 molecule)
- TTC16 (tetratricopeptide repeat domain 16)
